# protein localization to cilium

Organism: Danio rerio
Source: FishEnrichr library Phenotype GeneRIF Predicted zscore
Set type: genes predicted for the term from their co-expression with genes already linked to it

Genes (109):
gspt1l, smarca4a, znf574, rbpja, rbmx, dmrt1, rad21a, sycp1, ruvbl2, buc, tdgf1, eomesa, hmmr, kif11, mtrex, nsmaf, akap12b, slc2a10, ahctf1, epb41l5, ctnna1, lnx2b, ncaph, acvr2ba, ncapd2,
cnot8, pwp2h, cdk2, ddx39ab, cdc25b, plxnb2a.1, sass6, ssrp1a, unga, nucleolin, urb2, plcg1, nusap1, esco2, cep72, wnt8a, pard6gb, ninl, pou5f3, elavl1a, cyp11a1.1, top2a, prmt6, vangl2, st14a,
cdh1, cdkl1, flii, cdt1, uhrf1, dvl2, sall4, tjp3, pak4, dtl, ezh2, hcfc1a, cfap53, ttk, caprin2, rarab, kif7, ajuba, desi2, tmprss4a, elavl2, irag2, rrm2, piwil1, bmb,
cdc6, mylipa, jmjd6, smad5, ctnnb2, nanog, drc4, chd7, rac1a, aspm, plk1, ctcf, aurka, brca2, racgap1, fgfr1a, nus1, kif17, llgl2, slc25a25a, sox11b, epcam, med24, hells, ca15b,
sox19b, mid1ip1l, tnpo2a, gdf3, dnmt1, heatr1, acvr1l, dock1, ror2
